# ds/ssDNA junction-specific dsDNA endonuclease activity

Organism: Schizosaccharomyces pombe
Source: Gene Ontology annotations
Aspect: molecular function
Evidence codes: IDA direct assay

Catalysis of the endonucleolytic cleavage of double-stranded DNA near a double-strand/single-strand DNA junction.

Genes annotated directly (1):
- slx1 (structure-specific endonuclease catalytic subunit Slx1): enables, IDA PMID:14528010

Identifier: GO:0106332
Parent terms: is a double-stranded DNA endonuclease activity
